Protobothrops mucrosquamatus: curated Gene Ontology annotations
Source: UniProt-GOA
Evidence codes: EXP inferred from experiment; IDA direct assay; ISS sequence or structural similarity

extracellular region (cellular component, GO:0005576)
- P0C2D6 (L-amino-acid oxidase): located in, EXP PMID:12621545
- P22640 (Basic phospholipase A2 homolog): located in, EXP PMID:2029535
- Q2PWA3 (Basic phospholipase A2 homolog promutoxin): located in, EXP PMID:16793192
- O57413 (Zinc metalloproteinase/disintegrin): located in, EXP PMID:7488093; located in, EXP PMID:8193588
- Q330K6 (Snake venom vascular endothelial growth factor toxin): located in, IDA PMID:15711751
- U3KRG1 (Snake venom metalloproteinase TM-1): located in, EXP PMID:8193588; located in, EXP PMID:7488093

L-amino-acid oxidase activity (molecular function, GO:0001716)
- P0C2D6: enables, ISS
